Abnormally slow thought process
Homo sapiens, Human Phenotype Ontology gene annotations

An inner sense from the self that thoughts are abnormally slow and the individual feels that they are unable to increase their rate of thinking. The primary pathology is the decreased rate and other qualities of thinking (e.g. naming of objects) are intact, just slowed. This may be associated with slowed speech, but may be internal and masked by speech that is limited to brief (yes or no) answers.

Identifier: HP:0031843
Synonyms: Abnormally slow thought processes; Bradyphrenia; Mental slowness; Slow thought processes; Slowed thinking; Slowed thoughts
Parent terms: is a Disordered formal thought process

Genes with this phenotype in their diseases (7):
- NOTCH3 (notch receptor 3): CADASIL (ORPHA:136, occasional)
- VPS13A (vacuolar protein sorting 13 homolog A): Choreoacanthocytosis (ORPHA:2388, occasional)
- DMPK (DM1 protein kinase): Congenital-onset Steinert myotonic dystrophy (ORPHA:589821, very frequent)
- CLTC (clathrin heavy chain): intellectual developmental disorder, autosomal dominant 56 (OMIM:617854, 1/12)
- SLC2A3 (solute carrier family 2 member 3): Huntington disease (ORPHA:399, frequent)
- PRNP (prion protein (Kanno blood group)): Fatal familial insomnia (ORPHA:466, frequent)
- HTT (huntingtin): Huntington disease (ORPHA:399, frequent)
